Set: LB2518-MEL
Species: Homo sapiens
Database: Harmonizome dataset GDSC Cell Line Gene Expression Profiles
Set type: cell line
Association: gene-cell line associations by differential expression of gene across cell lines
Measurement: gene expression by microarray

High expression (163):
BCAN, SLC23A2, PRKCD, CCL18, ITPA, DSTYK, TGDS, PLP1, PLXNC1, EDNRB, ASAH1, ZNHIT1, BFSP1, DCT, KCTD20, ACO2, ACP5, CA5B, LONP2, CHCHD3, FKBP1A, CAPN3, FGL2, TMCC2, SFTPC,
CILK1, ZFYVE16, GNPTAB, ATP6V1B2, CERT1, ARMC9, MBP, PKNOX2, POLR2F, RANBP10, OR7E156P, RGS20, DNASE2B, TCFL5, DDX56, GTF2F2, COPZ1, FASTKD4, SLC25A4, IFT81, TFB2M, SPATA2, TM9SF2, TMEM115, PDAP1,
ABCF2, PRELP, DAAM2, SORBS2, RXRG, P2RX7, MPV17, SCARB2, RBM48, PIR, KAT2B, THOC5, ZNF24, CLCN3, UBL3, NPL, EIF3I, ATRN, MAGEC2, EPHA3, TMCO1, LRP2, ZKSCAN1, RCBTB1, ADCY1,
APOO, FIS1, ZMAT3, NCSTN, MAGEA4, NR5A2, TNRC6B, SLC35H1, MCC, BCAP29, RNF14, SIRPA, PLOD3, QDPR, CTSK, PAX3, MDH2, CHST5, MLANA, MBTPS2, TYR, ZNF106, ROPN1B, ATP5MF, COX5B,
ST3GAL4, IER5, MERTK, PHACTR1, OSTM1, HBP1, CHL1, VPS41, PIK3R4, MITF, SPRY2, ATP8B2, CTSL, SEMA3E, MX2, OSBPL1A, TOMM22, ARHGEF11, S100A1, CYB5R1, CLCN5, ANXA5, STXBP1, SPCS1, GPM6B,
IL1RAPL1, MIPEP, MMP17, CITED1, TYRO3, NLGN1, PRKAG1, IRS2, GABARAPL2, AP1S2, AIFM1, STON1, SGCD, TESK2, GPNMB, DUSP3, ANKRD10, SLC6A15, POMGNT1, RAB38, TPMT, AFG3L2, DGKI, UBXN8, PCOTH,
NSG1, MINDY2, SLC25A20, B4GALT6, DIS3, NDUFA6, CD36, SETMAR, EIF4H, SMUG1, COXFA4, TRIM2, ENOX2

Low expression (217):
MOGAT2, PRKCQ, PATJ, BUB3, PDE8B, ATXN3, STMN4, TESMIN, TIAL1, SYT1, KTN1, CLEC1A, KIF20B, CDK11A, RBBP6, TRPC4, ANKRD12, ERAL1, MRC2, CHGA, GOLGA4, H2BC14, MCHR1, UCP2, ZNF334,
SCN4A, GGPS1, MUC16, CCL11, FXYD2, SLC9A7, GOLGB1, SLC22A3, RBM4, JPH2, CENPF, LGR5, RRAD, TEK, OLA1, PPIG, TRIM46, PHF3, IL36RN, RFX1, EPHA7, CCDC70, TPR, ZMYND10, REC8,
ACAP1, POPDC2, KRT1, CTAG2, AGAP2, INHBC, CYP4F3, ENO3, TNNI3K, PRKACG, PRG3, PTK6, PRPF40A, CEP57, DOT1L, EIF5B, B4GALNT1, CASP8AP2, RBM34, INTS7, SP3, PRDM1, KDM2A, EZR, HLA-DRB4,
DNAJC9, RHBG, RBM25, CEP295, NEFM, ZNF154, CALCRL, ALDH1B1, KCMF1, YY1, GPRC5C, MCUB, BMAL2, TRIM8, CSF2, NAA40, CXCL3, DLGAP2, SREK1, BANK1, ZNF385D, DENND3, EEA1, SLA, MXD1,
ADORA2B, SKIL, CAPN5, CHD2, ADAM7, UBE2K, COMP, RGCC, MICAL2, BAG5, GPR37L1, TMPRSS15, MKI67, POLR2A, MMP12, BTBD8, GGNBP2, CENPE, CEP290, SOX21, IL1RN, NIPBL, GOLGA2P5, PAOX, HOXA11,
H3C2, HAND2, SMC3, SGCG, THRB, SLC6A11, RTN3, GRIP1, PRSS21, KLF8, XYLT2, SLTM, AMPD3, ANGPT2, IL4, CHRNA3, ANKRD36B, TMSB4Y, RNF20, P2RX2, TCF4, LBR, MS4A2, KCND2, MTFR1,
AQP2, WFDC8, GIPC2, GSTM5, HPD, COL26A1, ARID4B, ZNF292, GOLPH3L, KRT36, CIDEA, PRDM14, ME3, NGB, SRGAP3, RBM12B, H3-3A, NCAPH, MYH1, GGTLC1, PGR, MBD4, PCNT, SAG, RFX3,
IL3, CD300A, CCDC88C, GRIK3, NCOR1, UPF2, TLX2, ACADL, TRA, NTRK3, HMGB3, CYB5R4, EVX1, GNAT1, ABCB11, LTBP4, CLU, PAK6, CAPG, MYH7B, ASPN, KAZALD1, SLC2A4RG, RSF1, NELL1,
P2RY2, OR2J3, KIF24, ZBP1, LIPE, AFP, EFCC1, GSDMB, SLC6A16, SMYD2, AMBN, GRM3, AKR1A1, THSD4, H2AX, ASIP, ZCCHC8
